Organism: Mus musculus
Source: Alliance of Genome Resources curated wild-type expression
Aspect: anatomical structure

Genes expressed here (1):
- Pax3 (paired box 3): (TS14, RNA in situ) PMID:2022185

Structure: prosencephalon lateral wall
Identifier: EMAPA:16520
Parent terms: part of prosencephalon
